# ETV6 (ETS variant transcription factor 6)

Organism: Homo sapiens
Source: ChEA3 tissue library, ovary
Content: genes co-expressed with the factor in samples of this tissue

Co-expressed genes (300):
LRP6, KDM5A, PARP8, CD9, HMGN1P17, CREBL2, EHF, ERC1, RP11-705C15.2, FGD4, PAIP2B, SLC6A13, TULP4, SUSD6, TAPBP, SCNN1A, ATF7IP, ING4, IRF2BP2, PATJ, CDH1, NFIB, NFIA, ECEL1, BICD1,
OCLN, F11R, PARP14, TMPRSS3, BORCS5, HIVEP1, PUM1, PLEKHG1, PRR4, RP11-554D14.2, KCTD12, USP54, RP11-554D14.4, ELF3, LY75, INO80D, WNK1, ARID5B, LPP, TAS2R14, GLUL, SLC34A2, ST6GAL1, PLXNA4, ENPP7P5,
AFTPH, ASH1L, STAT2, BHLHE41, FMOD, KMT2C, KIAA1217, VPS13D, A2M, AEBP2, SGPL1, MGAT4A, LINC03043, SSPN, BTN3A3, IRF6, NAALADL2, SFT2D2, SCG5, HIVEP2, VTCN1, TRIM38, NUDT3, UBXN10, GOLGB1,
TAS2R12P, LAMP5, ZBTB20, ETV3, UBE2H, GRHL2, FOXO3, GIMAP4, HOMER2, RCAN3, RP11-119H12.5, CTSB, MARF1, GBP2, GDAP2, IRF1, NIPBL, RP11-655M14.14, TNRC6B, BIRC6, FRMD4B, UBN2, CTSS, NSD1, SH3BGRL2,
GBP4, EFCAB14, DTX3L, PHC3, HIP1, SGPP2, TAPBPL, LAPTM5, USP4, BTN3A1, TBL1XR1, OLIG3, IRF9, AAK1, AMOT, REST, PLXDC2, RAB3D, AKAP9, NPR1, TSPYL3, APOL3, GBP1, GIMAP8, ABCA1,
GSAP, RP11-507K12.1, TNFSF10, MYO5C, LCP1, STEAP2, ETNK1, ITFG2, RNF24, ST3GAL1, MX1, MKX, KB-1562D12.3, NCOA1, ARSD, MAP3K1, CLEC2D, CLDN10, ADA2, PDXDC1, RNF213, RPL32P1, RP11-740N7.3, FNBP1L, TULP3,
ZNF704, SH3YL1, HMX3, RHEX, FAAH2, RASSF5, APOL1, PRDM2, KB-1562D12.2, C1S, TSC22D1, CYBB, PLEKHA5, CREBRF, CASP1, HLA-E, PTGS1, HLA-DPB1, CLOCK, SNX18, RP11-129G17.2, CLMN, SERINC5, DHRS3, ADGRF5,
ESRP1, LCOR, ARID4B, HLA-DQB1, FBXO21, ZBTB10, CEP68, C1R, FPR3, SKIL, EPHA7, EPCAM, CD74, SLFN5, ZNF354B, EIF2AK2, ALMS1, CLIC5, EXPH5, SP110, ZFP36L2, LSP1P2, RPL21P109, PIGR, ZKSCAN1,
RP11-51E20.1, ST8SIA4, RFX3, VSIG2, ZNF117, XAF1, DENND11, RP11-253I19.4, FERRY3, MPZL2, MUC1, PCDH7, SNX27, LGALS9, CYYR1, RNASE1, IGKC, RC3H1, KMT2E, HLA-DMA, CNDP2, TRPS1, RNF150, MACF1, DDR1,
KIDINS220, TLR3, ARHGAP32, TGIF2, C1RL, GTF2I, KIAA1671, ZNFX1, ITGB8, DAAM1, KLHL24, CLDN4, NFATC2, GPBP1L1, ZBED6, ARFGEF3, OAS2, SYNE2, TTC39B, EIF4A2, APOL6, CFB, SPINT1, LAP3, ZFX,
CHI3L1, TGOLN2, ADAM28, GZMK, PECAM1, GRIK3, INAVA, CXADR, ATP9A, MAP3K13, ZNF512, ASXL2, IFI44L, ZBTB37, ELF1, C1QB, ABHD16A, MAST4, AGO1, RP11-144C15.1, RASSF9, TCP11L2, KIF1B, PIK3R3, CD4,
GPR174, PLCG2, TC2N, DEPP1, C2CD5, RP11-803B1.3, ADAR, C2, C1QA, CYP4X1, OR7E140P, THADA, SUSD4, SVIL, TMEM63A, SSBP2, TNFAIP2, TLK1, HLA-DPA1, IFIH1, MYCL, PARP9, LRRC23, BICRAL, FOXP1
